Organism: Drosophila melanogaster
Source: Gene Ontology annotations
Aspect: biological process
Evidence codes: IMP mutant phenotype

Genes annotated directly (1):
- nord (nord): acts upstream of positive effect, IMP PMID:35037619

GO term: cell proliferation involved in imaginal disc-derived wing morphogenesis
The multiplication or reproduction of cells, resulting in the expansion of a cell population that contributes to imaginal disc-derived wing morphogenesis.
Identifier: GO:0090255
Parent terms: is a cell population proliferation; part of imaginal disc-derived wing morphogenesis
